Interferon alpha/beta receptor 2 (IFNAR2)
Therapeutic Target Database, successful target

Gene: IFNAR2
Synonyms: Type I interferon receptor 2; Type I interferon receptor; Interferon alpha/beta receptor; Interferon alpha binding protein; IFNARB; IFNABR; IFN-alpha/beta receptor 2; IFN-alpha-REC; IFN-alpha binding protein; IFN-R-2; IFN-R
Class: Cytokine receptor
Function: Receptor for interferons alpha and beta. Involved in IFN-mediated STAT1, STAT2 and STAT3 activation. Isoform 1 and isoform 2 are directly involved in signal transduction due to their association with the TYR kinase, JAK1. Isoform 3 is a potent inhibitor of type I IFN receptor activity. Associates with IFNAR1 to form the type I interferon receptor.

Drugs by highest clinical status
Approved: Interferon alfa-n1 (binder); Interferon Alfa-2b, Recombinant (binder); Sifalimumab; Interferon beta-1b (binder); Interferon alfacon-1 (binder); Anifrolumab (antagonist)
Phase 1: Alfa-interferon (stimulator)
